# endodermal cell fate specification

Organism: Macaca mulatta
Source: Gene Ontology annotations
Aspect: biological process
Evidence codes: IBA biological aspect of ancestor; IEA electronic annotation

The cell fate determination process that results in a cell becoming capable of differentiating autonomously into an endoderm cell in an environment that is neutral with respect to the developmental pathway; upon specification, the cell fate can be reversed.

Genes annotated directly (2):
- SOX17 (SRY-box transcription factor 17): involved in, IEA
- EOMES (eomesodermin): involved in, IBA

Identifier: GO:0001714
Synonyms: endoderm cell fate specification
Parent terms: is a cell fate specification; part of endodermal cell fate commitment
